# Biotinidase deficiency ORPHA:79241

Organism: Homo sapiens
Source: Enrichr library Orphanet Augmented 2021
Set type: genes associated with a disease
Resource: http://www.orphadata.org/

Genes (101):
- ACOT1 (acyl-CoA thioesterase 1)
- ACP2 (acid phosphatase 2, lysosomal)
- ACY1 (aminoacylase 1)
- AGA (aspartylglucosaminidase)
- ALDH9A1 (aldehyde dehydrogenase 9 family member A1)
- ALG2 (ALG2 alpha-1,3/1,6-mannosyltransferase)
- ANG (angiogenin)
- ANXA7 (annexin A7)
- APMAP (adipocyte plasma membrane associated protein)
- ASL (argininosuccinate lyase)
- ATP6V0E1 (ATPase H+ transporting V0 subunit e1)
- ATRAID (all-trans retinoic acid induced differentiation factor)
- AVPI1 (arginine vasopressin induced 1)
- BTD (biotinidase)
- C1GALT1C1 (C1GALT1 specific chaperone 1)
- C5orf15 (chromosome 5 open reading frame 15)
- CERS2 (ceramide synthase 2)
- COPS7A (COP9 signalosome subunit 7A)
- CRADD (CARD and death domain containing adaptor protein)
- CYB561D2 (cytochrome b561 family member D2)
- DAD1 (defender against cell death 1)
- DHRS4 (dehydrogenase/reductase 4)
- DOLK (dolichol kinase)
- ECHS1 (enoyl-CoA hydratase, short chain 1)
- EDEM2 (ER degradation enhancing alpha-mannosidase like protein 2)
- ELOVL1 (ELOVL fatty acid elongase 1)
- EMC7 (ER membrane protein complex subunit 7)
- FBXO8 (F-box protein 8)
- GBA1 (glucosylceramidase beta 1)
- GLB1 (galactosidase beta 1)
- GLMP (glycosylated lysosomal membrane protein)
- GLT8D1 (glycosyltransferase 8 domain containing 1)
- GNS (glucosamine (N-acetyl)-6-sulfatase)
- HACL1 (2-hydroxyacyl-CoA lyase 1)
- HADHB (hydroxyacyl-CoA dehydrogenase trifunctional multienzyme complex subunit beta)
- HEBP1 (heme binding protein 1)
- HEXB (hexosaminidase subunit beta)
- HIBADH (3-hydroxyisobutyrate dehydrogenase)
- HMGCL (3-hydroxy-3-methylglutaryl-CoA lyase)
- JAGN1 (jagunal vesicle mediated transporter 1)
- LAPTM4A (lysosomal protein transmembrane 4 alpha)
- LMAN2L (lectin, mannose binding 2 like)
- LPCAT3 (lysophosphatidylcholine acyltransferase 3)
- MPDU1 (mannose-P-dolichol utilization defect 1)
- MRPL43 (mitochondrial ribosomal protein L43)
- MUL1 (mitochondrial E3 ubiquitin protein ligase 1)
- MYDGF (myeloid derived growth factor)
- NAGLU (N-acetyl-alpha-glucosaminidase)
- NCSTN (nicastrin)
- NEU1 (neuraminidase 1)
- OXSM (3-oxoacyl-ACP synthase, mitochondrial)
- PEPD (peptidase D)
- PEX19 (peroxisomal biogenesis factor 19)
- PHYH (phytanoyl-CoA 2-hydroxylase)
- PIGT (phosphatidylinositol glycan anchor biosynthesis class T)
- PIGV (phosphatidylinositol glycan anchor biosynthesis class V)
- RETSAT (retinol saturase)
- RNASE4 (ribonuclease A family member 4)
- RNF185 (ring finger protein 185)
- RPN1 (ribophorin I)
- RRAGA (Ras related GTP binding A)
- SDF2 (stromal cell derived factor 2)
- SDHB (succinate dehydrogenase complex iron sulfur subunit B)
- SDHD (succinate dehydrogenase complex subunit D)
- SEC13 (SEC13 homolog, nuclear pore and COPII component)
- SELENOF (selenoprotein F)
- SELENOS (selenoprotein S)
- SIL1 (SIL1 nucleotide exchange factor)
- SLC25A20 (solute carrier family 25 member 20)
- SLC35B2 (solute carrier family 35 member B2)
- SLC35B3 (solute carrier family 35 member B3)
- SLC61A1 (solute carrier family 61 member 1)
- STBD1 (starch binding domain 1)
- SUCLG2 (succinate-CoA ligase GDP-forming subunit beta)
- SUMF2 (sulfatase modifying factor 2)
- SURF1 (SURF1 cytochrome c oxidase assembly factor)
- SURF4 (surfeit 4)
- TCTN3 (tectonic family member 3)
- TEX264 (testis expressed 264, ER-phagy receptor)
- TM9SF1 (transmembrane 9 superfamily member 1)
- TM9SF2 (transmembrane 9 superfamily member 2)
- TMBIM6 (transmembrane BAX inhibitor motif containing 6)
- TMED1 (transmembrane p24 trafficking protein 1)
- TMEM115 (transmembrane protein 115)
- TMEM120A (transmembrane protein 120A)
- TMEM150A (transmembrane protein 150A)
- TMEM179B (transmembrane protein 179B)
- TMEM187 (transmembrane protein 187)
- TMEM205 (transmembrane protein 205)
- TMEM208 (transmembrane protein 208)
- TMEM35B (transmembrane protein 35B)
- TMEM59 (transmembrane protein 59)
- TMX2 (thioredoxin related transmembrane protein 2)
- TOR1B (torsin family 1 member B)
- TTC38 (tetratricopeptide repeat domain 38)
- TXNDC12 (thioredoxin domain containing 12)
- UNC50 (unc-50 inner nuclear membrane RNA binding protein)
- VAMP3 (vesicle associated membrane protein 3)
- YIF1A (Yip1 interacting factor homolog A, membrane trafficking protein)
- YIPF1 (Yip1 domain family member 1)
- YIPF3 (Yip1 domain family member 3)
